Organism: Homo sapiens
Source: GenCC gene-disease validity submissions

Genes (1):
- MRPS7 (mitochondrial ribosomal protein S7): limited (unknown, Labcorp Genetics (formerly Invitae)) PMID:25556185 PMID:36421788; moderate (autosomal recessive, PanelApp Australia) PMID:25556185 PMID:36421788

Disease: combined oxidative phosphorylation deficiency 34
Identifier: MONDO:0054741
